# Mianserin

Organism: Homo sapiens
Source: Harmonizome dataset CTD Gene-Chemical Interactions
Set type: chemical
Association: gene-chemical associations by manual literature curation
Measurement: association by literature curation

Genes (7):
- HTR7 (5-hydroxytryptamine receptor 7)
- HTR2A (5-hydroxytryptamine receptor 2A)
- HTR2C (5-hydroxytryptamine receptor 2C)
- TAC1 (tachykinin precursor 1)
- SLC22A6 (solute carrier family 22 member 6)
- SOX17 (SRY-box transcription factor 17)
- SLC22A2 (solute carrier family 22 member 2)

Link: http://ctdbase.org/detail.go?type=chem&acc=D008803
